negative regulation of mesenchymal stem cell differentiation (GO:2000740)
Rattus norvegicus, miEAA, GO Annotations indirect mature

microRNAs (1):
rno-miR-29a-3p
